Organism: Homo sapiens
Source: Enrichr library Rummagene transcription factors
Set type: gene sets mined from supplementary tables of open-access papers
Resource: https://rummagene.com/

Genes (349):
ABHD8, ACAD11, ACADS, ACOT7, ACP3, ACP7, ACSS1, ACTN1, ADAMTS15, ADGRF4, AHNAK, AJUBA, AK4, AK4P3, AKAP12, ALOX15B, AMACR, AMOTL1, ANO1, ANXA4, ARHGAP11A, ARHGAP40, ARID5A, ARSI, ASB1,
AUNIP, B9D2, BBC3, BCL2, BCL6, BHLHE40, BMP2K, BNC1, BORCS7, BST2, BTBD19, C1RL, CADM4, CALCOCO1, CAPN8, CAV1, CAVIN1, CBR1, CCND2, CD38, CD44, CD7, CDCA5, CDH13, CEP55,
CFAP251, CHL1, CHST11, CIITA, CKAP2L, CLIC3, CRCT1, CRIM1, CRYBG2, CSRP1, CXCL1, CXCL2, CXCL3, DEGS2, DLG1, DNAAF19, DOK7, DSC2, DSC3, DSP, DUSP1, DUSP6, DUSP7, ECI2, ECM1,
EEF1A2, EGFR, EGR1, EHBP1, ELF3, ELK3, ENO3, ENTPD3, ERC1, ERN1, ERRFI1, EYA1, FAM13A, FAM187A, FBXO32, FCGRT, FER, FEZ1, FGFBP1, FJX1, FLNA, FLNB, FLT3LG, FLYWCH1, FMNL2,
FOSL1, FOXJ1, FOXM1, FOXRED2, FRY, FST, FUCA1, FZD5, G0S2, GADD45A, GAS6, GGT6, GLB1L3, GRHL3, GRPEL2, GSDMD, HBEGF, HCAR2, HCAR3, HELZ2, HES2, HEXIM2, HLA-DMB, HLA-DRA, HMMR,
HRAS, IER3, IFNLR1, IGF2BP2, IGSF9, IL1A, IL1B, IL1RN, IMPA2, IMPDH2, IPCEF1, IQGAP3, IRF5, IRF6, ISG15, ISG20, ITGA3, ITGB4, ITPRIP, IVL, JAG1, KCNMA1, KCTD12, KCTD15, KIF13A,
KIF14, KIF2C, KIRREL1, KLC1, KLF10, KLF6, KLK5, KRT14, KRT16, KRT17, KRT5, KRT6A, KRT6B, KRT6C, KRT78, LAD1, LAMA3, LAMB3, LAMC2, LAMP3, LDLRAD3, LGALS1, LGALS3BP, LGR4, LIME1,
LRRC56, LRRC8A, LRRFIP2, LTBP2, LY6E, LYPD6B, MAP3K20, MAP3K9, MAPKAPK3, MAPKBP1, MCCC1, MCFD2, MFAP5, MFSD2A, MICALL1, MMP13, MMP15, MPHOSPH9, MREG, MTCL1, MTHFD1L, MX1, MX2, MYO1E, MYO5A,
MYO9A, NBEAL2, NEMP1, NMT2, NPC1, NR1D1, NR4A2, NSD2, NT5E, NUDT17, NUP58, NXN, OCEL1, OSGIN1, PARP10, PARP12, PARP14, PBXIP1, PDK2, PHGDH, PHLDB2, PIM1, PISD, PIWIL2, PKMYT1,
PLA2G10, PLAU, PLEC, PLEKHA4, PLEKHB1, PLEKHG3, PLK3, PLLP, PLSCR3, PLXNA2, POLR1G, PPM1K, PPP1R15A, PPP3CA, PPP4R4, PRDM8, PRMT5, PROSER2, PRSS22, PSKH1, PSMB10, PYCR2, PYGB, RAPGEF3, REC8,
REEP6, REM2, RNF223, ROM1, RPS6KA4, RRM2, RTKN, RYR1, S100A10, S100A2, SALL2, SAMD9L, SCD, SCIN, SDK2, SEC16B, SECTM1, SERPINA1, SERPINB2, SERPINB5, SERPINF2, SGSH, SH2D4A, SH2D5, SHANK2,
SLAMF9, SLC20A1, SLC20A2, SLC25A20, SLC39A14, SLC3A2, SLC46A3, SLC48A1, SLC7A11, SLCO4A1, SMTN, SNRNP70, SOCS3, SPEG, SPNS2, SPRR1B, SPRR2A, SPRR2B, SPRR2D, SPRR2E, SPRR2F, SPRR2G, SPRR3, ST6GALNAC1, ST6GALNAC2,
TACC1, TAP1, TCEA3, TCTA, TDRP, TEAD4, TENT5A, TGFA, TGM1, THBD, THSD1, TINF2, TLE2, TMC7, TMCC3, TMEM154, TMEM169, TMEM40, TMPRSS11F, TNFSF10, TNIP1, TOMM34, TOP2A, TPM1, TPRG1,
TPX2, TREX1, TRIM47, TTBK2, TTC7B, TTLL11, TUBA4A, TUBB, TUBB4B, TUBB6, UNC13D, UNC5B, UPP1, USP31, VGLL3, VSNL1, VSTM2L, WDFY2, WNT7A, XAF1, ZBTB44, ZFYVE9, ZG16B, ZNF704

Gene set: PMC10165825-13046 2023 2674 MOESM1 ESM.xlsx-Supplementary Table S7-Supplementary Table S7 Differential Expression Results For The TEAD-TP63 Directly Regulated Genes TP63
Study: PMC10165825
